# arachidonate monooxygenase activity

Organism: Rattus norvegicus
Source: Gene Ontology annotations
Aspect: molecular function
Evidence codes: IBA biological aspect of ancestor; IDA direct assay; IEA electronic annotation; IMP mutant phenotype; ISO sequence orthology

Catalysis of the incorporation of one atom from molecular oxygen into arachidonic acid and the reduction of the other atom of oxygen to water.

Genes annotated directly (12):
- Cyp4a1 (cytochrome P450, family 4, subfamily a, polypeptide 1): enables, IDA PMID:12060587; IMP PMID:12857783; IBA
- Cyp4f4 (cytochrome P450, family 4, subfamily f, polypeptide 4): enables, IDA PMID:14634044; IBA
- Cyp4a2 (cytochrome P450, family 4, subfamily a, polypeptide 2): enables, IMP PMID:12857783; IBA
- Cyp4f18 (cytochrome P450, family 4, subfamily f, polypeptide 18): enables, IBA
- Cyp2j4 (cytochrome P450, family 2, subfamily j, polypeptide 4): enables, IDA PMID:9143331
- Cyp2d4 (cytochrome P450, family 2, subfamily d, polypeptide 4): enables, IDA PMID:10945868
- Cyp4a2l1 (cytochrome P450, family 4, subfamily a, polypeptide 2 like 1): enables, IMP PMID:12857783; IBA
- Cyp4a8 (cytochrome P450, family 4, subfamily a, polypeptide 8): enables, IBA
- Cyp4f40 (cytochrome P450, family 4, subfamily f, polypeptide 40): enables, IBA
- Cyp1a1 (cytochrome P450, family 1, subfamily a, polypeptide 1): enables, IEA; ISO
- Cyp4f1 (cytochrome P450, family 4, subfamily f, polypeptide 1): enables, IDA PMID:14634044; IDA PMID:16415532; IBA
- Cyp4a3 (cytochrome P450, family 4, subfamily a, polypeptide 3): enables, IMP PMID:12857783; IBA

Further genes annotated to more specific terms (26):
- Cyp2e1 (cytochrome P450, family 2, subfamily e, polypeptide 1)
- Cyp2c6 (cytochrome P450, family 2, subfamily C, polypeptide 6)
- Cyp2c55 (cytochrome P450, family 2, subfamily c, polypeptide 55)
- Cyp1b1 (cytochrome P450, family 1, subfamily b, polypeptide 1)
- Cyp2c11 (cytochrome P450, subfamily 2, polypeptide 11)
- Cyp2b1 (cytochrome P450, family 2, subfamily b, polypeptide 1)
- Cyp2j3 (cytochrome P450, family 2, subfamily j, polypeptide 3)
- Cyp2b21 (cytochrome P450, family 2, subfamily b, polypeptide 21)
- Cyp2a1 (cytochrome P450, family 2, subfamily a, polypeptide 1)
- Cyp2a2 (cytochrome P450, family 2, subfamily a, polypeptide 2)
- Cyp2c23 (cytochrome P450, family 2, subfamily c, polypeptide 23)
- LOC134485234 (cytochrome P450 2C6-like)
- Cyp2c24 (cytochrome P450, family 2, subfamily c, polypeptide 24)
- Cyp2b14 (cytochrome P450, family 2, subfamily b, polypeptide 14)
- Cyp2s1 (cytochrome P450, family 2, subfamily s, polypeptide 1)
- Cyp2c6v1l1 (cytochrome P450, family 2, subfamily C, polypeptide 6, variant 1 like 1)
- Cyp2b15 (cytochrome P450, family 2, subfamily b, polypeptide 15)
- Cyp2b3 (cytochrome P450, family 2, subfamily b, polypeptide 3)
- Cyp1a2 (cytochrome P450, family 1, subfamily a, polypeptide 2)
- LOC103691092 (cytochrome P450 2B9-like)
- Cyp2g1 (cytochrome P450, family 2, subfamily g, polypeptide 1)
- Cyp2b2 (cytochrome P450, family 2, subfamily b, polypeptide 2)
- Cyp2b12 (cytochrome P450, family 2, subfamily b, polypeptide 12)
- Cyp2t1 (cytochrome P450, family 2, subfamily t, polypeptide 1)
- Cyp2a3 (cytochrome P450, family 2, subfamily a, polypeptide 3)
- Cyp2f4 (cytochrome P450, family 2, subfamily f, polypeptide 4)

Identifier: GO:0008391
Synonyms: arachidonic acid monooxygenase activity
Parent terms: is a monooxygenase activity; is a oxidoreductase activity, acting on paired donors, with incorporation or reduction of molecular oxygen
Child terms with annotated genes: arachidonate epoxygenase activity (30)
